Gene set: BNIP1
Species: Homo sapiens
Database: Harmonizome dataset MSigDB Cancer Gene Co-expression Modules
Description: BCL2/adenovirus E1B 19kDa interacting protein 1. This gene is a member of the BCL2/adenovirus E1B 19 kd-interacting protein (BNIP) family. It interacts with the E1B 19 kDa protein, which protects cells from virally-induced cell death. The encoded protein also interacts with E1B 19 kDa-like sequences of BCL2, another apoptotic protector. In addition, this protein is involved in vesicle transport into the endoplasmic reticulum. Alternative splicing of this gene results in four protein products with identical N- and C-termini. [provided by RefSeq, Mar 2011] (NCBI Entrez Gene Database, 662)
Link: http://www.broadinstitute.org/gsea/msigdb/cards/MORF_BNIP1
Set type: co-expressed gene
Association: gene-gene associations by co-expression of genes across collections of microarray samples
Measurement: gene expression by microarray or RNA-seq

Genes (261):
AAMP, AANAT, ABCB10, ABCB9, ABCC8, ABO, ABRAXAS2, ADCY3, ADCYAP1, AFF2, AMMECR1, AOC4P, APOC3, AQP5, AQP7, ARFGEF2, ARL3, ASMT, ATP12A, ATP6V0A2, ATP8B1, AVPR1B, BARX2, BCAT2, BCL2,
BDH1, BMP10, BNIP1, BRCA1, BRD1, C1orf216, CA4, CACNB1, CACNB2, CAMK2G, CASP10, CCKAR, CCL2, CCR9, CD6, CD8B, CDC73, CDYL, CENPI, CHIC1, CHMP1A, CHRM5, CLOCK, CNKSR1, COL19A1,
COX10, COX6A2, CRHR1, CSTF3, CTRL, CYP11A1, CYP2D6, CYP2E1, DGCR5, DGCR6, DNAJC16, DOCK1, DPF2, DPT, DRC3, DRD1, DRG2, DTX2P1-UPK3BP1-PMS2P11, ELAVL2, ELK4, ENTREP1, EPHB2, ERC1, ERCC4, ESR1,
EXTL3, FABP3, FANCC, FCGR2A, FEV, FIG4, FLJ16124, FLT1, FNTB, FOSL1, FRYL, FUT2, FUT6, GH2, GHRHR, GJB5, GLE1, GNPAT, GPATCH8, GPR15, GPR18, GPR19, GRIK5, GRIP2, GRM4,
GSK3B, GSTZ1, GTSE1, HCRT, HMGA2, HMGXB3, HNF1A, HOXD4, HSD17B3, HTR1E, HTR4, HTR7, HTT, IFT27, IGKV7-3, IKBKE, IL13, IL16, INPP5E, IQCK, IRF5, ITIH4, ITPR2, IVL, JRK,
KAT8, KCNA5, KHK, KLHL18, KRR1, KRT2, KRT31, KRT33A, KRT35, KRT83, KRT86, LIG3, LPAR4, LPGAT1, LTBP4, MADD, MAGEA9, MAPK3, MC5R, MDM2, MFN1, MLLT10, MPP2, MSH3, MSL3,
MSX1, MVK, MYCL, MYH7, MYO9B, MYOZ3, N4BP2L2, NCAPD3, NCKIPSD, NDUFA1, NFIC, NOS2, NPFF, NQO2, NR1I2, NR2C1, NRTN, NTNG2, NXPE3, OPRL1, OSBP, P2RY10, PAX7, PAX9, PAXIP1,
PDE6B, PGM3, PHF10, PIAS2, PIGB, PIK3CB, PLEKHB1, PLG, POLR2K, POP4, POU6F1, PPP1R1A, PPP1R3D, PRKACA, PSG1, PSMF1, PTEN, PTPN5, PTPRU, PVR, RABGGTA, RAD51D, RAP2C, RB1CC1, RING1,
RREB1, RUNX2, RXRG, S100A5, SCAMP1, SCAPER, SDHC, SERPINA4, SGPL1, SIM2, SLC16A5, SLC17A3, SLC18A1, SLC22A6, SLC2A1, SLC2A4, SLC30A3, SLC33A1, SLC4A3, SLC6A11, SMARCD1, SSTR5, STK17A, SULT2B1, SULT4A1,
SUPT4H1, SURF2, SYT5, TAF1, TBC1D22A, TBX19, TBX5, TBXT, TENM4, TFDP2, TIE1, TIMM17A, TMEM106A, TMEM11, TNFRSF25, TSSK2, TTC1, UBE4B, UROD, USP46, VKORC1, VPS72, WBP4, WIPF2, WT1,
YAF2, ZBTB14, ZBTB22, ZBTB40, ZNF134, ZNF137P, ZNF157, ZNF266, ZNF500, ZNF592, ZNF8
